PD242190
Homo sapiens, Probes & Drugs

Targets (4):
- FOLA: biochemical pActivity 4.1
- HTT (huntingtin): biochemical pActivity 6.25
- DHFR (dihydrofolate reductase): biochemical pActivity 6.48
- CYP2D6 (cytochrome P450 family 2 subfamily D member 6 (gene/pseudogene)): biochemical pActivity 4.85
